GO term: U6 snRNP
Species: Candida albicans SC5314
Database: Gene Ontology annotations
Description: A ribonucleoprotein complex that contains small nuclear RNA U6, the Lsm2-8 heptameric ring complex, as well as several proteins that are unique to the U6 snRNP, most of which remain associated with the U6 snRNA both while the U6 snRNP is free or assembled into the U4/U6 snRNP or into a series of spliceosomal complexes.
Identifier: GO:0005688
Synonyms: snRNP U6
Parent terms: is a spliceosomal snRNP complex
Aspect: cellular component
Evidence codes: IBA biological aspect of ancestor; ISO sequence orthology

Genes annotated directly (1):
- SNR6 (ncRNA): part of, ISO PMID:16600899; ISO PMID:17956975

Genes annotated directly: part of, IBA (7):
- CAALFM_C502810WA (U4/U6-U5 snRNP complex subunit)
- LSM5
- LSM6 (U4/U6-U5 snRNP complex subunit)
- SMX4 (U4/U6-U5 snRNP complex subunit)
- LSM7
- SNP3 (Sm-like protein)
- LSM4
